MAP2K6 (Homo sapiens): relations recorded in curated interaction databases

MAP2K6 interacts with AKT1 (BioGRID) [PMID 28205554]; APP (BioGRID) [PMID 17719230]; BECN1 (BioGRID) [PMID 28205554]; BRAF (BioGRID) [PMID 28205554]; C1QA (BioGRID) [PMID 33961781]; CARM1 (BioGRID) [PMID 36736316]; CCND2 (BioGRID) [PMID 28205554]; CDC37 (BioGRID) [PMID 33961781]; CDCA4 (BioGRID) [PMID 33961781]; CDKN2B (BioGRID) [PMID 28205554]; CST1 (IntAct/BioGRID) [PMID 28514442]; DCTN1 (HPRD) [PMID 15375157]; DUSP4 (BioGRID) [PMID 27432908]; EIF2AK2 (BioGRID) [PMID 15229216]; EPHA2 (BioGRID) [PMID 28205554]; FBXO31 (BioGRID) [PMID 24936062]; FBXO7 (BioGRID) [PMID 27503909]; FGFR4 (BioGRID) [PMID 28205554]; GADD45A (IntAct/BioGRID) [PMID 12052864, 25241761]; GADD45B (IntAct) [PMID 12052864]; GADD45G (IntAct) [PMID 12052864]; GLIS2 (BioGRID) [PMID 28205554]; HGF (BioGRID) [PMID 28205554]; HRAS (BioGRID) [PMID 28205554]; KIAA1549 (BioGRID) [PMID 28205554].
MAP2K6 interacts with LMNA (BioGRID) [PMID 32344865]; LRRK2 (IntAct/BioGRID) [PMID 19302196, 20067578]; MAP2K3 (IntAct/BioGRID) [PMID 25241761, 26186194, 28205554, 28514442, 32707033, 33961781]; MAP2K4 (BioGRID) [PMID 15866172]; MAP2K5 (BioGRID) [PMID 28205554]; MAP3K20 (HPRD) [PMID 11836244]; MAP3K4 (BIND/IntAct/BioGRID/HPRD) [PMID 9841871, 12052864, 15866172, 16157600, 17726008, 25241761]; MAP3K5 (BIND/BioGRID/HPRD) [PMID 11689443, 12820963, 15866172, 16142216, 17325029, 20213747 and 3 more]; MAP3K7 (BIND/BioGRID/HPRD) [PMID 8663074, 10094049, 10702308, 10838074, 11460167, 12242293 and 17 more]; MAPK1 (BioGRID) [PMID 10512765]; MAPK12 (IntAct/BioGRID/HPRD) [PMID 11062067, 12761180, 32707033]; MAPK13 (HPRD) [PMID 9218798]; MAPK14 (BIND/IntAct/BioGRID/HPRD) [PMID 8622669, 8626699, 9808624, 10347227, 11279118, 12697810 and 5 more]; MAPKAPK2 (BioGRID) [PMID 17255097]; MLH1 (IntAct/BioGRID) [PMID 20706999]; NFE2L2 (IntAct/BioGRID) [PMID 32911434]; PAK6 (IntAct/BioGRID) [PMID 32707033]; PICK1 (IntAct/BioGRID) [PMID 32296183]; PKN1 (IntAct/BioGRID/HPRD) [PMID 12761180]; PLCB2 (BioGRID/HPRD) [PMID 12054652]; PLEKHA4 (BioGRID) [PMID 31091453]; PTEN (BioGRID) [PMID 15717329]; RACK1 (BioGRID) [PMID 26038599]; RAF1 (BioGRID) [PMID 28205554]; RASSF1 (BioGRID) [PMID 28205554].
MAP2K6 interacts with RELA (IntAct/BioGRID/HPRD) [PMID 16498455, 25241761]; SERPINB4 (IntAct/BioGRID) [PMID 32707033]; SMAD7 (BioGRID/HPRD) [PMID 12589052]; STAT4 (HPRD) [PMID 10961885]; STK11 (BioGRID) [PMID 28205554]; SYPL1 (BIND) [PMID 15866172]; TAB1 (HPRD) [PMID 16845370]; TAB2 (HPRD) [PMID 16845370]; TAOK2 (IntAct/BioGRID/HPRD) [PMID 11279118, 25241761]; TLR3 (BioGRID) [PMID 12609980]; TRAF6 (BioGRID/HPRD) [PMID 16313339, 26038599]; WFS1 (IntAct) [PMID 32814053]; WTAP (IntAct/BioGRID) [PMID 32707033]; YWHAB (BioGRID) [PMID 36736316]; ZG16B (BioGRID) [PMID 26186194].